Relations of Homo sapiens NECTIN4 in curated interaction databases, through Pathway Commons

NECTIN4 interacts with AFDN (IntAct/HPRD) [PMID 11544254, 15811349]; C6orf62 (IntAct/BioGRID) [PMID 26186194, 28514442, 33961781]; CDH1 (BioGRID) [PMID 25468996]; CTSA (BioGRID) [PMID 26186194]; DEFB121 (IntAct/BioGRID) [PMID 32296183]; EIF2B1 (IntAct/BioGRID) [PMID 26186194, 28514442, 33961781]; EIF2B2 (IntAct/BioGRID) [PMID 26186194, 28514442, 33961781]; EIF2B3 (IntAct/BioGRID) [PMID 26186194, 28514442, 33961781]; EIF2B4 (IntAct/BioGRID) [PMID 26186194, 28514442, 33961781]; EIF2B5 (BioGRID) [PMID 33961781]; ENAH (IntAct/BioGRID) [PMID 26186194, 28514442, 33961781]; ERH (IntAct/DIP) [PMID 23236152]; EVL (IntAct/BioGRID) [PMID 26186194, 28514442, 33961781]; FBXO10 (IntAct/BioGRID) [PMID 26186194, 28514442, 33961781]; GLB1 (IntAct/BioGRID) [PMID 28514442]; ITFG1 (BioGRID) [PMID 33961781]; MRPL18 (DIP) [PMID 23236152]; NECTIN1 (IntAct/DIP/BioGRID/HPRD) [PMID 12011057, 21982860, 22902367]; NECTIN2 (IntAct/BioGRID) [PMID 21982860]; PDSS1 (IntAct/BioGRID) [PMID 26186194, 28514442, 33961781]; PICK1 (HPRD) [PMID 15811349]; PIGU (IntAct/BioGRID) [PMID 26186194, 28514442, 33961781]; PIN4 (DIP) [PMID 23236152]; PPP1CA (IntAct) [PMID 37100772]; RIGI (BioGRID) [PMID 32513696].
NECTIN4 interacts with RRP1 (IntAct/BioGRID) [PMID 26186194, 28514442]; SLAMF1 (IntAct) [PMID 22048310]; SNRPD3 (DIP) [PMID 23236152]; STING1 (IntAct/BioGRID) [PMID 28514442]; TIGIT (IntAct/BioGRID) [PMID 21982860]; ZNF582 (IntAct/BioGRID) [PMID 26186194, 28514442, 33961781].